# Frontotemporal Dementia

Organism: Homo sapiens
Source: miEAA, HMDD precursor

microRNAs (2):
- hsa-mir-204
- hsa-mir-632
